CSNK1A1 (Homo sapiens): relations recorded in curated interaction databases

CSNK1A1 interacts with ACACA (IntAct/BioGRID) [PMID 23455922, 27684187]; ACTA1 (BioGRID) [PMID 12062430, 35831314]; ACTB (HPRD) [PMID 12062430]; ACTG1 (BioGRID) [PMID 27684187]; ADAP1 (IntAct/BioGRID/HPRD) [PMID 11278595, 12062430]; AFG3L2 (BioGRID) [PMID 27684187]; AGR2 (BioGRID) [PMID 27684187, 30575818]; AHCY (IntAct) [PMID 28877994]; AHSA1 (BioGRID) [PMID 27684187]; AKIRIN1 (BioGRID) [PMID 34711951]; AKIRIN2 (BioGRID) [PMID 34711951]; ANKRD17 (BioGRID) [PMID 27684187]; ANKRD49 (IntAct/BioGRID) [PMID 32707033]; ANLN (BioGRID) [PMID 31586073]; AP3B1 (HPRD) [PMID 12062430]; AP3B2 (HPRD) [PMID 10930456]; APC (BioGRID) [PMID 19426738]; AR (BioGRID) [PMID 35785414]; ARHGAP22 (IntAct/BioGRID) [PMID 28514442, 32707033, 33961781]; ATAD3A (BioGRID) [PMID 27684187]; ATG16L1 (BioGRID) [PMID 30196744]; ATOH1 (BioGRID) [PMID 27542412]; ATP1A1 (BioGRID) [PMID 27684187]; ATP2A2 (BioGRID) [PMID 27684187]; ATP5F1A (BioGRID) [PMID 27684187].
CSNK1A1 interacts with ATP5F1B (BioGRID) [PMID 27684187]; ATP5F1C (BioGRID) [PMID 27684187]; ATP6V1A (BioGRID) [PMID 27684187]; AXIN1 (IntAct/BioGRID/HPRD) [PMID 11884395, 11955436, 17510365, 19244247, 22682247, 26496610]; BACH1 (IntAct/BioGRID) [PMID 23455922, 35271311]; BCL10 (IntAct/DIP/BioGRID) [PMID 19118383, 20551178, 25088585, 35099607]; BCR (IntAct/BioGRID) [PMID 27173435]; BID (HPRD) [PMID 11583622]; BLK (BioGRID) [PMID 33961781]; BRD4 (BioGRID) [PMID 32416067]; BTRC (BioGRID) [PMID 25900982]; C6orf141 (BioGRID) [PMID 33961781]; CACYBP (IntAct/BioGRID) [PMID 32707033, 35831314]; CAD (BioGRID) [PMID 27684187]; CAND1 (BioGRID) [PMID 27684187]; CARD11 (IntAct/DIP/BioGRID) [PMID 19118383, 25088585]; CBX1 (IntAct/BioGRID) [PMID 20360068]; CBY1 (IntAct/BioGRID) [PMID 27173435]; CCNF (BioGRID) [PMID 36114006]; CDC25A (BioGRID) [PMID 20348946]; CDH1 (BioGRID) [PMID 25468996, 27684187]; CDK9 (BioGRID) [PMID 27684187]; CEP128 (IntAct/BioGRID) [PMID 26638075]; CEP135 (IntAct/BioGRID) [PMID 26638075]; CEP170 (IntAct/BioGRID) [PMID 26638075].
CSNK1A1 interacts with CFTR (IntAct) [PMID 36012204]; CGN (IntAct/BioGRID) [PMID 27173435]; CHMP4B (BioGRID) [PMID 31586073]; CHRM3 (BioGRID/HPRD) [PMID 10777483]; CLK2 (IntAct/BioGRID) [PMID 32707033]; CLTC (IntAct/BioGRID) [PMID 26496610]; COPA (BioGRID) [PMID 35271311]; COPS5 (BioGRID) [PMID 19576224]; CORO1B (BioGRID) [PMID 35831314]; CPSF1 (BioGRID) [PMID 35831314]; CPSF2 (BioGRID) [PMID 35831314]; CPSF3 (BioGRID) [PMID 35831314]; CPSF4 (BioGRID) [PMID 35831314]; CPSF6 (BioGRID) [PMID 22939629]; CRBN (IntAct/DIP/BioGRID) [PMID 26131937, 26909574, 26990986, 34489457, 35780831]; CREM (HPRD) [PMID 8404858]; CSNK1A1L (BioGRID) [PMID 33961781]; CSNK1D (IntAct/BioGRID) [PMID 23455922, 32707033, 35271311]; CSNK1E (IntAct/BioGRID) [PMID 23455922, 27684187, 32707033]; CTNNB1 (IntAct/BioGRID/HPRD) [PMID 12000790, 17510365, 27684187, 29674637, 31462704, 34352208 and 1 more]; CTTN (IntAct) [PMID 28877994]; CYFIP1 (BioGRID) [PMID 27684187]; DAB2IP (BioGRID) [PMID 35271311]; DBNDD1 (BioGRID) [PMID 33961781]; DBR1 (IntAct/BioGRID) [PMID 23455922, 32707033, 35271311].
CSNK1A1 interacts with DCK (BioGRID) [PMID 36736316]; DDB1 (IntAct/DIP) [PMID 26131937, 26909574]; DDRGK1 (BioGRID) [PMID 32807901]; DDX1 (BioGRID) [PMID 29593330]; DDX46 (IntAct/BioGRID) [PMID 32707033]; DENND4C (IntAct/BioGRID) [PMID 27173435]; DNAAF10 (BioGRID) [PMID 28561026]; DNAJA1 (BioGRID) [PMID 29593330]; DPF3 (BioGRID) [PMID 35945219]; DPP4 (BioGRID) [PMID 34709727]; DVL2 (BioGRID) [PMID 36398662]; DYNC1LI2 (BioGRID) [PMID 35831314]; DYNLL1 (IntAct/BioGRID) [PMID 23455922]; DYNLL2 (IntAct/BioGRID) [PMID 23455922, 35271311]; E2F1 (BioGRID) [PMID 19759023]; ECH1 (IntAct) [PMID 29426014]; ECT2 (BioGRID) [PMID 31586073]; EFTUD2 (BioGRID) [PMID 28515276]; EGFR (BioGRID) [PMID 24797263]; EGLN3 (IntAct/BioGRID) [PMID 26972000]; EIF2B5 (HPRD) [PMID 11500362]; EIF3J (BioGRID) [PMID 27684187]; ELAVL1 (BioGRID) [PMID 19322201]; EMD (BioGRID) [PMID 34079125]; EPM2AIP1 (IntAct/BioGRID) [PMID 23455922, 32707033, 36736316].
CSNK1A1 interacts with ERF (IntAct/BioGRID/HPRD) [PMID 12062430]; ESR1 (IntAct/BioGRID) [PMID 31527615]; ESR2 (BioGRID) [PMID 29509190]; ETF1 (IntAct) [PMID 12062430]; FABP5 (BioGRID) [PMID 27684187]; FADD (BIND/IntAct/BioGRID/HPRD) [PMID 16061179, 30561431]; FAM110D (BioGRID) [PMID 33961781]; FAM170A (IntAct/BioGRID) [PMID 26186194, 28514442, 33961781]; FAM83A (IntAct/BioGRID) [PMID 29789297, 36736316]; FAM83B (IntAct/BioGRID) [PMID 23455922, 27684187, 29789297, 32707033, 35271311]; FAM83C (IntAct) [PMID 29789297]; FAM83D (IntAct/BioGRID) [PMID 23455922, 27684187, 28514442, 29789297, 32668203, 33961781 and 2 more]; FAM83E (IntAct) [PMID 29789297]; FAM83F (IntAct/BioGRID) [PMID 29789297, 33361334]; FAM83G (IntAct/BioGRID) [PMID 23455922, 28514442, 29789297, 32707033, 33361334, 33961781 and 1 more]; FAM83H (IntAct/BioGRID) [PMID 23455922, 26496610, 27684187, 28514442, 29789297, 32707033 and 3 more]; FAS (BioGRID) [PMID 34917906]; FBXW7 (BioGRID) [PMID 29346117]; FKBP5 (IntAct/BioGRID) [PMID 27684187, 32707033]; FKBPL (IntAct/BioGRID) [PMID 32707033]; FLII (BioGRID) [PMID 27684187]; FOXA1 (BioGRID) [PMID 27926873]; FTL (BioGRID) [PMID 33961781]; FZR1 (BioGRID) [PMID 33306668]; GAPVD1 (IntAct/BioGRID) [PMID 27684187, 28514442, 32707033, 33961781, 35271311, 36736316].
CSNK1A1 interacts with GCN1 (BioGRID) [PMID 27684187]; GFPT1 (BioGRID) [PMID 27684187]; GIGYF1 (IntAct/BioGRID) [PMID 27173435]; GLI3 (BioGRID) [PMID 16371461]; GMPPB (BioGRID) [PMID 27684187]; GNB2 (IntAct/BioGRID) [PMID 21988832]; GTSE1 (IntAct/BioGRID) [PMID 26496610]; H1-3 (BioGRID) [PMID 27684187]; HABP4 (BioGRID) [PMID 28695742]; HDAC2 (BioGRID) [PMID 27684187]; HDAC4 (BioGRID) [PMID 27684187]; HERC1 (IntAct/BioGRID) [PMID 28514442, 33961781]; HLA-A (IntAct) [PMID 34591642]; HMGB1 (IntAct/BioGRID/HPRD) [PMID 12062430]; HMGB2 (IntAct/BioGRID/HPRD) [PMID 12062430]; HMMR (IntAct/BioGRID) [PMID 23455922, 27684187, 28514442, 32707033, 33961781, 35271311 and 1 more]; HNF1B (BioGRID) [PMID 27684187]; HNRNPC (BioGRID/HPRD) [PMID 15687492]; HNRNPL (BioGRID) [PMID 28611215]; HNRNPM (BioGRID) [PMID 27684187]; HSP90AA1 (IntAct/BioGRID) [PMID 19875381, 22824801, 22939624, 29593330, 32707033]; HSP90AB1 (IntAct/BioGRID) [PMID 22939624, 32707033]; HSPA4 (BioGRID) [PMID 22824801]; HSPD1 (BioGRID) [PMID 27684187]; HTATSF1 (IntAct/BioGRID) [PMID 32707033].
CSNK1A1 interacts with IDH3B (BioGRID) [PMID 27684187]; IFI30 (BioGRID) [PMID 35831314]; IFITM1 (BioGRID) [PMID 34709727]; IFITM3 (BioGRID) [PMID 34709727]; IKBKB (IntAct/DIP) [PMID 19118383]; IKBKG (IntAct/BioGRID) [PMID 30561431]; IMPA1 (BioGRID) [PMID 27684187]; IMPA2 (BioGRID) [PMID 27684187]; INS (BioGRID) [PMID 32457219]; IPO7 (BioGRID) [PMID 27684187]; IRS1 (BioGRID) [PMID 30240640]; ITGA4 (BioGRID) [PMID 22623428]; ITGB1 (BioGRID) [PMID 27684187]; ITPRID2 (BioGRID) [PMID 35271311]; JUN (IntAct) [PMID 25609649]; KCTD3 (IntAct/BioGRID) [PMID 27173435]; KDM1A (BioGRID) [PMID 27501329]; KIF13B (IntAct/BioGRID) [PMID 27173435]; KIF14 (BioGRID) [PMID 31586073]; KIF1B (BioGRID) [PMID 27684187]; KIF20A (BioGRID) [PMID 31586073]; KIF23 (BioGRID) [PMID 31586073]; KLHL22 (IntAct/BioGRID) [PMID 32707033]; KMT5A (BioGRID) [PMID 26666832]; KPNA1 (IntAct) [PMID 12062430].
CSNK1A1 interacts with KPNA2 (BioGRID/HPRD) [PMID 12062430]; KPNB1 (BioGRID/HPRD) [PMID 12062430, 29593330]; KRAS (BioGRID) [PMID 30639242]; KSR1 (IntAct/BioGRID) [PMID 27173435]; L1TD1 (IntAct) [PMID 25702638]; LAMP1 (BioGRID) [PMID 34079125]; LAMTOR1 (BioGRID) [PMID 34079125]; LARP1 (BioGRID) [PMID 27684187]; LBR (BioGRID) [PMID 27684187]; LGALS3 (HPRD) [PMID 10961987]; LIG1 (BioGRID) [PMID 35831314]; LIG4 (IntAct/BioGRID) [PMID 32707033, 35271311]; LMNA (BioGRID) [PMID 32344865]; LMO7 (BioGRID) [PMID 27684187]; LRP5 (IntAct/BioGRID) [PMID 28514442, 33961781]; LRP6 (IntAct/BioGRID) [PMID 28514442, 33961781]; LRRK2 (IntAct) [PMID 25500533]; LZTS2 (BioGRID) [PMID 29395067]; MALT1 (IntAct/DIP/BioGRID) [PMID 19118383, 20551178, 25088585]; MAP1LC3B (BioGRID) [PMID 31006538]; MAP2K1 (BioGRID) [PMID 27684187]; MAPK14 (IntAct/BioGRID) [PMID 31980649]; MAPT (IntAct/BioGRID) [PMID 7532213, 9771888, 35063084, 36634849]; MARS1 (BioGRID) [PMID 27684187]; MAT2A (BioGRID) [PMID 27684187].
CSNK1A1 interacts with MBD3 (BioGRID) [PMID 33016927]; MCC (BioGRID) [PMID 35271311]; MDM2 (IntAct/BioGRID) [PMID 19759023, 20708156, 22916255, 32901886]; MDM4 (IntAct/BioGRID/HPRD) [PMID 16024788, 16511560, 17110929, 21925390, 23028042, 25825738 and 7 more]; MED12 (BioGRID) [PMID 27684187]; MLH1 (BioGRID) [PMID 27684187]; MPRIP (BioGRID) [PMID 27684187]; MT1X (BioGRID) [PMID 27684187]; MTMR4 (BioGRID) [PMID 28675297]; MYC (BioGRID) [PMID 35013218]; MYCN (BioGRID) [PMID 35013218]; MYO18A (IntAct/BioGRID) [PMID 26496610]; MZT2A (IntAct/BioGRID) [PMID 23455922]; MZT2B (IntAct/BioGRID) [PMID 23455922]; NAPA (IntAct) [PMID 28877994]; NAPG (IntAct) [PMID 28877994]; NCBP2 (IntAct) [PMID 32960270]; NCKIPSD (IntAct/BioGRID) [PMID 28514442, 33961781]; NDUFB4 (BioGRID) [PMID 27684187]; NDUFS3 (BioGRID) [PMID 27684187]; NFATC1 (BioGRID) [PMID 27637333]; NFATC3 (BioGRID/HPRD) [PMID 9630228, 26186194, 33961781]; NFKBIA (BioGRID) [PMID 20551178]; NIN (IntAct/BioGRID) [PMID 26638075, 28718761]; NINL (BioGRID) [PMID 28718761].
CSNK1A1 interacts with NLRP3 (BioGRID) [PMID 34615873]; NMRAL1 (BioGRID) [PMID 31796584]; NOL4 (BioGRID) [PMID 33961781]; NPEPPS (BioGRID) [PMID 27684187]; NRP1 (BioGRID) [PMID 34709727]; NTRK1 (BioGRID) [PMID 25921289]; NUPR1 (BioGRID) [PMID 32780723]; OCLN (IntAct/BioGRID/HPRD) [PMID 16616143]; OGA (BioGRID) [PMID 35831314]; OGDH (BioGRID) [PMID 35831314]; OPA1 (BioGRID) [PMID 27684187]; PARP1 (BioGRID) [PMID 35013556]; PCM1 (IntAct/BioGRID) [PMID 26638075, 34079125]; PCNA (IntAct) [PMID 26030842]; PDE4D (BioGRID) [PMID 20647544]; PFKL (BioGRID) [PMID 27684187]; PHF5A (IntAct/BioGRID) [PMID 32707033]; PHF6 (BioGRID) [PMID 27684187]; PHGDH (IntAct/BioGRID) [PMID 27684187, 28877994]; PHLPP1 (BioGRID) [PMID 19797085]; PIK3CA (IntAct) [PMID 34591642]; PIP4K2A (BioGRID) [PMID 36736316]; PIP4K2B (BioGRID) [PMID 36736316]; PIP4K2C (BioGRID) [PMID 36736316]; PIP5K1A (BioGRID) [PMID 22939629, 35831314].
CSNK1A1 interacts with PLCE1 (IntAct/BioGRID) [PMID 32707033]; PLEKHA7 (IntAct) [PMID 28877994]; PLK1 (BioGRID) [PMID 25659891]; POTEB3 (IntAct/BioGRID) [PMID 28514442]; POTEC (IntAct/BioGRID) [PMID 28514442, 33961781]; PPIE (BioGRID) [PMID 27684187]; PPP1CB (BioGRID) [PMID 35831314]; PPP1CC (BioGRID) [PMID 21382349]; PPP1R14A (IntAct/BioGRID/HPRD) [PMID 12062430, 15003508]; PPP2CA (BioGRID) [PMID 12062430]; PPP2R5A (HPRD) [PMID 12062430]; PPP2R5D (BioGRID) [PMID 35831314]; PRKD1 (IntAct/BioGRID) [PMID 31980649]; PRKD2 (IntAct) [PMID 17962809]; PRKDC (BioGRID) [PMID 27684187, 35271311]; PRKN (BioGRID) [PMID 35256949]; PSEN2 (BioGRID/HPRD) [PMID 8972483, 27293189]; PSMC5 (BioGRID) [PMID 27684187]; PTBP3 (IntAct) [PMID 22575643]; PTCH1 (BioGRID) [PMID 26885983]; PTEN (BioGRID) [PMID 29593330]; PTGES3 (IntAct/BioGRID) [PMID 32707033]; PXN (IntAct/BioGRID) [PMID 31980649]; RAB18 (BioGRID) [PMID 27684187]; RAC1 (BioGRID) [PMID 27684187].
CSNK1A1 interacts with RAF1 (BioGRID) [PMID 27684187]; RAI1 (BioGRID) [PMID 35271311]; RANGAP1 (BioGRID) [PMID 27684187]; RASAL2 (IntAct/BioGRID) [PMID 23455922, 28514442, 32707033, 33961781, 35271311]; RBMX (BioGRID) [PMID 35831314]; RCC1 (IntAct/BioGRID/HPRD) [PMID 12062430]; RET (BioGRID) [PMID 26638075, 34079125]; RFC1 (BioGRID) [PMID 27684187]; RHOB (BioGRID) [PMID 31871319, 34079125]; RIGI (BioGRID) [PMID 32513696]; RIPK1 (IntAct) [PMID 18067272]; RIPK4 (IntAct/BioGRID) [PMID 26972000]; RNF113A (BioGRID) [PMID 35819319]; RNF43 (BioGRID) [PMID 32965059, 34702444]; RPA1 (BioGRID) [PMID 24332808]; RPA2 (BioGRID) [PMID 24332808]; RPA3 (BioGRID) [PMID 24332808]; RPL27 (BioGRID) [PMID 27684187]; RPL3 (BioGRID) [PMID 27684187]; RPL4 (BioGRID) [PMID 27684187]; RPN1 (IntAct/BioGRID) [PMID 27684187, 28877994]; RPRD1B (IntAct) [PMID 28877994]; RPS15A (BioGRID) [PMID 27684187]; RPS27A (DIP) [PMID 26131937]; RPS28 (BioGRID) [PMID 27684187].
CSNK1A1 interacts with RPS3 (BioGRID) [PMID 27684187]; RPSA (IntAct) [PMID 28877994]; RRBP1 (IntAct) [PMID 28877994]; RRP1B (IntAct) [PMID 20926688]; RSPRY1 (IntAct) [PMID 28877994]; RUVBL2 (BioGRID) [PMID 27684187]; SAFB (IntAct) [PMID 28877994]; SDC4 (IntAct) [PMID 28877994]; SEC13 (IntAct/BioGRID) [PMID 23455922, 27684187, 28877994, 32707033, 35271311]; SEC16A (IntAct/BioGRID) [PMID 23455922, 26496610, 27684187, 32707033, 35271311]; SEC23A (IntAct/BioGRID) [PMID 28877994, 35271311]; SEC23B (IntAct/BioGRID) [PMID 23455922, 28877994]; SEC23IP (BioGRID) [PMID 35831314]; SEC24C (IntAct) [PMID 28877994]; SEC61A1 (BioGRID) [PMID 27684187]; SEH1L (IntAct) [PMID 28877994]; SEMA7A (IntAct) [PMID 28877994]; SEPHS1 (IntAct) [PMID 28877994]; SEPTIN11 (BioGRID) [PMID 27684187]; SEPTIN2 (IntAct) [PMID 28877994]; SEPTIN7 (IntAct) [PMID 28877994]; SERBP1 (BioGRID) [PMID 28695742]; SERPINH1 (IntAct) [PMID 28877994]; SET (IntAct) [PMID 28877994]; SETD1A (IntAct) [PMID 28877994].
CSNK1A1 interacts with SF1 (IntAct) [PMID 28877994]; SF3A2 (IntAct/BioGRID) [PMID 32707033]; SF3B1 (IntAct/BioGRID) [PMID 32707033]; SF3B5 (IntAct/BioGRID) [PMID 32707033]; SFPQ (IntAct) [PMID 28877994]; SGF29 (IntAct) [PMID 28877994]; SGTA (IntAct) [PMID 28877994]; SH3BP4 (BioGRID) [PMID 27684187]; SH3GL1 (IntAct/BioGRID) [PMID 27684187, 28877994]; SH3KBP1 (IntAct/BioGRID) [PMID 19531213, 28877994]; SHKBP1 (IntAct) [PMID 28877994]; SIK2 (IntAct/BioGRID) [PMID 25852190]; SIPA1L3 (IntAct) [PMID 28877994]; SKA3 (BioGRID) [PMID 33106477]; SLBP (IntAct) [PMID 28877994]; SLC18A2 (HPRD) [PMID 9045708]; SLC25A1 (BioGRID) [PMID 27684187]; SLC25A13 (BioGRID) [PMID 27684187]; SLX4 (BioGRID) [PMID 37071664]; SMARCA4 (BioGRID) [PMID 30177679]; SMC3 (BioGRID) [PMID 27684187]; SMN1 (IntAct) [PMID 28877994]; SMN2 (IntAct) [PMID 28877994]; SMTN (IntAct) [PMID 28877994]; SNCA (BioGRID) [PMID 10617630, 16959772, 20203178].
CSNK1A1 interacts with SNRNP70 (IntAct) [PMID 28877994]; SNRPB2 (IntAct/BioGRID) [PMID 32707033]; SNW1 (IntAct) [PMID 28877994]; SNX22 (IntAct/BioGRID) [PMID 23455922]; SNX24 (IntAct/BioGRID) [PMID 23455922, 28514442, 32707033, 33961781, 35271311]; SNX9 (IntAct) [PMID 28877994]; SORBS1 (IntAct) [PMID 28877994]; SORBS2 (IntAct) [PMID 28877994]; SOX2 (BioGRID) [PMID 34732716]; SPATA46 (IntAct/BioGRID) [PMID 26186194, 28514442, 33961781]; SPINT1 (IntAct) [PMID 28877994]; SPTAN1 (IntAct) [PMID 28877994]; SPTBN1 (IntAct) [PMID 28877994]; SQSTM1 (IntAct/BioGRID) [PMID 27846364, 28877994]; SRC (IntAct) [PMID 28877994]; SRRM2 (IntAct) [PMID 28877994]; SRRT (IntAct) [PMID 28877994]; SSMEM1 (IntAct/BioGRID) [PMID 28514442, 33961781]; SSR1 (IntAct) [PMID 28877994]; STAT1 (BioGRID) [PMID 27684187]; STOML2 (IntAct) [PMID 28877994]; STON2 (IntAct) [PMID 28877994]; STUB1 (BioGRID) [PMID 27684187]; SYNE3 (BioGRID) [PMID 34079125]; SYT11 (IntAct) [PMID 12062430].
CSNK1A1 interacts with SYT9 (BioGRID/HPRD) [PMID 12062430]; TANK (IntAct/BioGRID) [PMID 30561431]; TEX264 (IntAct/BioGRID) [PMID 26186194, 28514442, 33961781]; TGFBR1 (BIND/HPRD) [PMID 15761153]; TIAM1 (BioGRID) [PMID 25124033]; TIPARP (BioGRID) [PMID 35439318]; TMPO (BioGRID) [PMID 27684187]; TMPRSS11B (BioGRID) [PMID 34709727]; TMPRSS4 (BioGRID) [PMID 34709727]; TNFRSF1A (IntAct) [PMID 18067272]; TNFRSF1B (BioGRID/HPRD) [PMID 7559483, 9109395]; TNPO1 (BioGRID) [PMID 27684187]; TOP3B (BioGRID) [PMID 34709727]; TP53 (BioGRID/HPRD) [PMID 9765199, 10734067, 19759023, 27114532, 29593330, 30598450]; TRAF2 (IntAct/BioGRID) [PMID 30561431]; TRIM25 (BioGRID) [PMID 29117863]; TRIM67 (BioGRID) [PMID 36215168]; TTC27 (BioGRID) [PMID 27684187]; TTC9C (IntAct/BioGRID) [PMID 28514442, 33961781]; TUBA1A (IntAct) [PMID 27291054]; TUBA4A (BioGRID) [PMID 27684187]; TUBB (BioGRID) [PMID 27684187]; TUBB3 (IntAct) [PMID 27291054]; TUBG1 (IntAct/BioGRID) [PMID 27684187, 32707033]; UBA52 (DIP) [PMID 26131937].
CSNK1A1 interacts with UBAC2 (BioGRID) [PMID 27684187]; UBB (DIP) [PMID 26131937]; UBC (IntAct/DIP) [PMID 26131937]; UBE2O (BioGRID) [PMID 36273042]; UNC45A (IntAct/BioGRID) [PMID 23455922, 27684187, 32707033, 35271311]; USP15 (BioGRID) [PMID 34583995]; USP34 (IntAct/BioGRID) [PMID 23455922, 28514442, 32707033, 33961781, 35271311]; UVRAG (BioGRID) [PMID 30686098]; VCAM1 (IntAct/BioGRID) [PMID 19738201, 22623428]; VPS35 (BioGRID) [PMID 35271311]; WDR45 (BioGRID) [PMID 29593330]; WDR5 (BioGRID) [PMID 33022573]; WEE1 (IntAct/BioGRID) [PMID 27173435]; WSB1 (BioGRID) [PMID 35530152]; XPO1 (BioGRID) [PMID 26673895]; XRCC4 (IntAct/BioGRID) [PMID 32707033, 35271311]; XRCC6 (IntAct/BioGRID) [PMID 26496610]; YWHAE (BioGRID) [PMID 17979178]; YWHAG (BioGRID) [PMID 35271311]; YWHAH (IntAct/BioGRID) [PMID 17979178, 36931259]; YWHAQ (BioGRID/HPRD) [PMID 9360956, 27684187]; YWHAZ (IntAct/HPRD) [PMID 9360956, 12062430]; ZBTB21 (IntAct/BioGRID) [PMID 27173435]; ZC3H18 (BioGRID) [PMID 29298432]; ZDBF2 (IntAct/BioGRID) [PMID 28514442, 33961781, 35271311].
CSNK1A1 interacts with ZFP36L1 (IntAct) [PMID 36931259]; ZNF217 (BioGRID) [PMID 27684187]; ZNF618 (IntAct/BioGRID) [PMID 23455922, 28514442, 32707033, 33961781]; ZRANB1 (BioGRID) [PMID 30686098, 35944360]; ZSCAN18 (IntAct/BioGRID) [PMID 32707033].
CSNK1A1 is in a complex with APC (IntAct) [PMID 14681455, 23169527, 25200911]; APC2 (IntAct) [PMID 14681455, 23169527, 25200911]; AXIN1 (IntAct) [PMID 14681455, 23169527, 25200911]; AXIN2 (IntAct) [PMID 14681455, 23169527, 25200911]; GSK3A (IntAct) [PMID 14681455, 23169527, 25200911]; GSK3B (IntAct) [PMID 14681455, 23169527, 25200911].